# Bundibugyo ebolavirus polymerase complex protein (gene: VP35)

Organism: Homo sapiens
Source: Enrichr library Virus-Host PPI P-HIPSTer 2020
Set type: human proteins that interact, or are predicted to interact, with a virus or viral protein
Resource: http://phipster.org/

Genes (17):
ATM, CDK2, CSNK2A1, EP300, GRB2, GSK3B, ITGA4, SFN, SRC, STAT1, STAT3, YWHAB, YWHAE, YWHAG, YWHAH, YWHAQ, YWHAZ
